Disease: periventricular leukomalacia
Species: Homo sapiens
Database: GenCC gene-disease validity submissions
Identifier: MONDO:0015742

Genes (2):
- PLEKHG1 (pleckstrin homology and RhoGEF domain containing G1): limited (autosomal dominant, Ambry Genetics)
- RPS6KC1 (ribosomal protein S6 kinase C1): limited (autosomal recessive, Ambry Genetics)
